# double-stranded telomeric DNA binding

Organism: Homo sapiens
Source: Harmonizome dataset GO Molecular Function Annotations 2023
Set type: molecular function
Association: gene-molecular function associations from curated gene annotations
Measurement: association by literature curation

Interacting selectively and non-covalently with double-stranded telomere-associated DNA. (Gene Ontology, GO_0003691)

Genes (9):
- TERF1 (telomeric repeat binding factor 1)
- RAD50 (RAD50 double strand break repair protein)
- XRCC6 (X-ray repair cross complementing 6)
- PURA (purine rich element binding protein A)
- ZBTB48 (zinc finger and BTB domain containing 48)
- TERF2 (telomeric repeat binding factor 2)
- HMBOX1 (homeobox containing 1)
- XRCC5 (X-ray repair cross complementing 5)
- APEX1 (apurinic/apyrimidinic endodeoxyribonuclease 1)

Link: http://amigo.geneontology.org/amigo/term/GO:0003691
